GO term: regulation of cell wall organization or biogenesis
Species: Candida parapsilosis CDC317
Database: Gene Ontology annotations
Description: Any process that modulates the frequency, rate or extent of cell wall organization or biogenesis.
Identifier: GO:1903338
Synonyms: regulation of cell wall organisation or biogenesis; regulation of cell wall organization or biogenesis at cellular level; regulation of cellular cell wall organisation or biogenesis; regulation of cellular cell wall organization or biogenesis
Parent terms: is a regulation of cellular process
Regulates: regulates cell wall organization or biogenesis
Child terms with annotated genes: regulation of fungal-type cell wall biogenesis (5); regulation of cell wall (1->3)-beta-D-glucan biosynthetic process (5)
Aspect: biological process
Evidence codes: IEA electronic annotation

Genes annotated directly (1):
- LRG1 (Lrg1p): acts upstream of or within, IEA

Further genes annotated to more specific terms (7):
- CBK1 (serine/threonine protein kinase)
- FLC2 (flavin adenine dinucleotide transporter)
- PKC1 (protein kinase C)
- RHO1 (Rho family GTPase)
- RHO2 (Rho family GTPase)
- ROM2 (Rho family guanine nucleotide exchange factor)
- SAC7 (Sac7p)
